GO term: response to bleomycin
Species: Mus musculus
Database: Gene Ontology annotations
Description: Any process that results in a change in state or activity of a cell or an organism (in terms of movement, secretion, enzyme production, gene expression, etc.) as a result of a bleomycin stimulus.
Identifier: GO:1904975
Parent terms: is a response to nitrogen compound; is a response to oxygen-containing compound
Child terms with annotated genes: cellular response to bleomycin (2)
Aspect: biological process
Evidence codes: IDA direct assay; IEA electronic annotation; IMP mutant phenotype

Genes annotated directly (5):
- Abcg2 (ATP binding cassette subfamily G member 2 (Junior blood group)): acts upstream of or within, IDA (occurs in mesenchymal stem cell) PMID:25122876; IDA (occurs in lung) PMID:25122876; IDA PMID:28463231
- BC004004 (cDNA sequence BC004004): acts upstream of or within, IMP PMID:35820707
- Birc2 (baculoviral IAP repeat-containing 2): involved in, IEA
- Col6a1 (collagen, type VI, alpha 1): acts upstream of or within, IMP PMID:25158062
- Fosl2 (fos-like antigen 2): acts upstream of or within, IDA PMID:31135379

Further genes annotated to more specific terms (2):
- Ddx11 (DEAD/H box helicase 11)
- Timeless (timeless circadian clock 1)
